GO term: zinc:proton antiporter activity
Species: Mus musculus
Database: Gene Ontology annotations
Description: Enables the transfer of zinc from one side of a membrane to the other according to the reaction: H+(out) + Zn2+(in) = H+(in) + Zn2+(out).
Identifier: GO:0140826
Parent terms: is a zinc ion transmembrane transporter activity; is a metal cation:proton antiporter activity
Aspect: molecular function
Evidence codes: IC inferred by curator; IEA electronic annotation; IMP mutant phenotype; ISO sequence orthology; ISS sequence or structural similarity

Genes annotated directly (7):
- Slc11a1 (solute carrier family 11 (proton-coupled divalent metal ion transporters), member 1): enables, ISO
- Slc30a1 (solute carrier family 30 (zinc transporter), member 1): enables, IMP PMID:39111308; ISS; ISO; IEA
- Slc30a2 (solute carrier family 30 (zinc transporter), member 2): enables, IC PMID:21289295; ISS; IEA; ISO
- Slc30a3 (solute carrier family 30 (zinc transporter), member 3): enables, ISS
- Slc30a5 (solute carrier family 30 (zinc transporter), member 5): enables, ISS; ISO
- Slc30a8 (solute carrier family 30 (zinc transporter), member 8): enables, ISS; IEA; ISO
- Slc30a9 (solute carrier family 30 (zinc transporter), member 9): enables, ISS; ISO
